detection of stimulus involved in sensory perception
Caenorhabditis elegans, Gene Ontology annotations

The series of events involved in sensory perception in which a sensory stimulus is received and converted into a molecular signal.

Identifier: GO:0050906
Synonyms: sensory detection of stimulus; sensory perception, sensory transduction of stimulus; sensory perception, stimulus detection; sensory transduction
Parent terms: is a detection of stimulus; part of sensory perception
Child terms with annotated genes: detection of chemical stimulus involved in sensory perception (203); detection of temperature stimulus involved in sensory perception (2); detection of mechanical stimulus involved in sensory perception (11)
Aspect: biological process
Evidence codes: IEA electronic annotation; IMP mutant phenotype

Genes annotated directly (3):
- ift-74 (Intraflagellar transport protein 74 homolog): involved in, IMP PMID:17535250
- ift-81 (Intraflagellar transport protein 81 homolog): involved in, IMP PMID:17535250
- tmc-1 (Transmembrane channel-like protein 1): involved in, IMP PMID:23364694

Genes annotated directly: involved in, IEA (4):
- egl-19 (Voltage-dependent L-type calcium channel subunit alpha)
- glr-8 (Ionotropic glutamate receptor L-glutamate and glycine-binding domain-containing protein)
- pef-1 (Serine/threonine-protein phosphatase with EF-hands pef-1)
- unc-2 (Voltage-dependent calcium channel type A subunit alpha-1)

Further genes annotated to more specific terms (216):
C03H5.7, C03H5.9, C06B3.1, C55A1.1, F10A3.12, F59A1.15, gcy-9, glr-3, glr-7, goa-1, K05D4.9, K10C9.4, K11E4.6, lim-6, mec-1, mec-10, mec-12, mec-14, mec-15, mec-18, mec-2, mec-4, mec-6, mec-7, mec-9,
odr-10, R10E8.5, sra-1, sra-10, sra-11, sra-12, sra-13, sra-14, sra-2, sra-3, sra-32, sra-33, sra-34, sra-35, sra-36, sra-37, sra-38, sra-39, sra-4, sra-6, sra-7, sra-8, sra-9, srb-18, srb-19,
sri-10, sri-11, sri-12, sri-13, sri-14, sri-15, sri-16, sri-17, sri-4, sri-5, sri-6, sri-7, sri-9, srx-97, str-1, str-101, str-102, str-103, str-106, str-108, str-109, str-111, str-112, str-113, str-114,
str-115, str-116, str-118, str-119, str-120, str-121, str-123, str-124, str-125, str-129, str-130, str-131, str-134, str-135, str-136, str-138, str-139, str-140, str-141, str-143, str-144, str-145, str-146, str-148, str-149,
str-150, str-151, str-153, str-154, str-155, str-156, str-158, str-159, str-160, str-161, str-162, str-163, str-164, str-165, str-166, str-168, str-169, str-170, str-171, str-172, str-173, str-174, str-175, str-177, str-178,
str-180, str-181, str-182, str-185, str-187, str-188, str-190, str-193, str-196, str-198, str-199, str-2, str-200, str-204, str-205, str-206, str-207, str-208, str-209, str-211, str-214, str-217, str-220, str-221, str-222,
str-225, str-226, str-227, str-228, str-229, str-230, str-231, str-232, str-233, str-236, str-238, str-240, str-243, str-244, str-245, str-246, str-247, str-248, str-249, str-250, str-252, str-253, str-254, str-255, str-256,
str-257, str-258, str-260, str-261, str-262, str-263, str-264, str-267, str-268, str-3, str-77, str-78, str-79, str-81, str-82, str-83, str-84, str-85, str-86, str-87, str-88, str-89, str-90, str-92, str-93,
str-94, str-96, str-97, str-99, T06C12.11, tax-4, W08G11.5, Y105C5B.8, Y19D10A.1, Y19D10A.2, Y37H2C.4, Y45G12C.10, Y45G12C.6, Y57G11C.46, Y6E2A.1, Y9C9A.5
